Gene set: TG(22:1(13Z)/20:3n6/18:4(6Z,9Z,12Z,15Z))
Species: Homo sapiens
Database: Harmonizome dataset HMDB Metabolites of Enzymes
Link: http://www.hmdb.ca/metabolites/HMDB51725
Set type: metabolite
Association: protein-metabolite associations by manual literature curation
Measurement: association by literature curation

Genes (34):
APOA1, APOA4, APOA5, APOB, APOC3, APOE, CD36, CEL, CES1, CETP, CPT1A, CPT1B, CPT2, DGAT1, DGAT2, LIPA, LIPC, LIPE, LIPF, LIPG, LPL, MGLL, MOGAT1, MOGAT2, MOGAT3,
MTTP, P4HB, PLB1, PNLIP, PNLIPRP1, PNLIPRP2, PNPLA3, PNPLA4, SLC27A1
